# GO0017048 rho gtpase binding

Organism: Mus musculus
Source: miEAA, miRWalk GO mature

microRNAs (20):
- mmu-miR-335-5p
- mmu-miR-19b-3p
- mmu-miR-223-3p
- mmu-miR-181a-5p
- mmu-miR-127-3p
- mmu-miR-7b-5p
- mmu-miR-541-5p
- mmu-miR-124-3p
- mmu-miR-9-5p
- mmu-miR-26a-5p
- mmu-miR-758-3p
- mmu-let-7b-5p
- mmu-miR-205-5p
- mmu-miR-136-5p
- mmu-miR-24-3p
- mmu-miR-362-5p
- mmu-miR-425-5p
- mmu-miR-15a-5p
- mmu-miR-34b-5p
- mmu-miR-340-5p
